Organism: Nakaseomyces glabratus CBS 138
Source: Gene Ontology annotations
Aspect: cellular component
Evidence codes: IEA electronic annotation

Genes annotated directly (1):
- CAGL0J04312g: located in, IEA

Further genes annotated to more specific terms (1):
CAGL0M05621g

GO term: trans-Golgi network
The network of interconnected tubular and cisternal structures located within the Golgi apparatus on the side distal to the endoplasmic reticulum, from which secretory vesicles emerge. The trans-Golgi network is important in the later stages of protein secretion where it is thought to play a key role in the sorting and targeting of secreted proteins to the correct destination.
Identifier: GO:0005802
Synonyms: TGN; trans Golgi network
Parent terms: is a Golgi apparatus subcompartment
Child terms with annotated genes: trans-Golgi network membrane (1)
